# host-mediated suppression of symbiont invasion

Organism: Bos taurus
Source: Gene Ontology annotations
Aspect: biological process
Evidence codes: IBA biological aspect of ancestor; IEA electronic annotation

A process in which a host inhibits or disrupts the entry of a symbiont into a host cell.

Genes annotated directly (5):
- A0A3Q1MA43: involved in, IBA
- LOC112441484 (interferon-induced transmembrane protein 3): involved in, IBA
- LOC112444847 (interferon-induced transmembrane protein 1): involved in, IBA
- TRIM11 (tripartite motif containing 11): involved in, IBA; IEA
- TRIM26 (tripartite motif containing 26): involved in, IBA; IEA

Genes annotated directly: involved in, IEA (9):
APCS, GSN, MID2, PTX3, TMEFF1, TRIM10, TRIM17, TRIM59, TRIM8

Identifier: GO:0046597
Synonyms: blocking of symbiont entry into host cell; negative regulation of viral penetration into host cell; prevention of symbiont entry into host cell
Parent terms: is a innate immune response; is a host-mediated perturbation of symbiont process
